GO term: polynucleotide 3'-phosphatase activity
Species: Aspergillus nidulans FGSC A4
Database: Gene Ontology annotations
Description: Catalysis of the reaction: a 3'end (2'-deoxyribonucleotide 3'-phosphate)-DNA + H2O = a 3'-end 2'-deoxyribonucleotide-DNA + phosphate.
Identifier: GO:0046403
Parent terms: is a phosphatase activity
Aspect: molecular function
Evidence codes: IBA biological aspect of ancestor; IEA electronic annotation

Genes annotated directly (1):
- ANIA_05751 (putative DNA 3'-phosphatase Tpp1): enables, IBA; IEA
